Organism: Canis lupus familiaris
Source: Gene Ontology annotations
Aspect: biological process
Evidence codes: IEA electronic annotation

Genes annotated directly (3):
- CYP2J2 (cytochrome P450 family 2 subfamily J member 2): involved in, IEA
- DAGLB (diacylglycerol lipase beta): involved in, IEA
- TBXAS1 (thromboxane A synthase 1): involved in, IEA

Further genes annotated to more specific terms (51):
EPHX1, PTGR2, CYP2D15, ALOXE3, CYP2C18, ALOX5, HPGDS, MGST2, CYP1A2, LTA4H, LTC4S, DAGLA, LOC119871841, CYP2A13, CES2, CYP2E1, ALOX12, CYP2F1, CYP2A7, ALOX12B, PTGR1, CYP2B6, CYP2D6, CYP2C41, PRG3,
PLA2G10, LOC484492, PTGIS, PLA2G2F, CYP2S1, GPX1, PRXL2B, GPX4, PTGDS, LOC476453, TNFRSF1A, PTGS1, AKR1C3, MGST3, PTGES2, HPGD, MIF, ALOX15, DPEP2, PTGES, ABCC10, PTGS2, PNPLA8, LOC100688697, ALOX5AP,
ALOX15B

GO term: icosanoid metabolic process
The chemical reactions and pathways involving icosanoids, any of a group of C20 polyunsaturated fatty acids.
Identifier: GO:0006690
Synonyms: eicosanoid metabolic process; eicosanoid metabolism; icosanoid metabolism
Parent terms: is a carboxylic acid metabolic process
Child terms with annotated genes: leukotriene metabolic process (10); prostanoid metabolic process (19); arachidonate metabolic process (34); lipoxygenase pathway (8); icosanoid biosynthetic process (18)
